# cytolysis in another organism

Organism: Sus scrofa
Source: Gene Ontology annotations
Aspect: biological process
Evidence codes: IEA electronic annotation

The killing by an organism of a cell in another organism by means of the rupture of cell membranes and the loss of cytoplasm.

Genes annotated directly (1):
- GBP1 (guanylate binding protein 1): involved in, IEA

Identifier: GO:0051715
Synonyms: cytolysis in other organism; cytolysis of cells of another organism
Parent terms: is a cytolysis; is a killing of cells of another organism
